TFIIB-class transcription factor binding
Arabidopsis thaliana, Gene Ontology annotations

Binding to a general RNA polymerase II transcription factor of the TFIIB class, one of the factors involved in formation of the preinitiation complex (PIC) by RNA polymerase II.

Identifier: GO:0001093
Parent terms: is a RNA polymerase II general transcription initiation factor binding
Aspect: molecular function
Evidence codes: IDA direct assay

Genes annotated directly (1):
- AT4G35540 (POLLEN-EXPRESSED TRANSCRIPTION FACTOR 2): enables, IDA PMID:23713077
